Gene set: Overweight
Species: Homo sapiens
Database: Harmonizome dataset HuGE Navigator Gene-Phenotype Associations
Set type: phenotype
Association: gene-phenotype associations by automated GWAS curation
Measurement: genetic association by text-mining

Genes (152):
ABCA1 ABCC8 ACAT1 ACE ADAM12 ADD1 ADIPOQ ADRA2A ADRB2 ADRB3 AGRP AHSG AMD1 ANGPTL4 ANKK1 APOA5 APOB APOC3 APOE APPL2 AR ARHGAP35 ATP2B1 BCAT1 BDNF
BMP2 BRCA1 BRCA2 CAPN10 CARTPT CETP CHRNA2 CLOCK CNR1 CNTF COBLL1 COL18A1 COMT CRTC3 CRY2 CSK CSN3 CYP17A1 CYP19A1 CYP2C19 DRD2 DRD4 ENPP1 ESR1 ESR2
ESRRG ETV5 F2 F5 FAAH FABP2 FADS1 FADS2 FAIM2 FFAR1 FHIT FNDC5 FTO FUS GCK GCKR GHR GHSR GIPR GNB3 GNPDA2 GPC5 GRB10 GRIK3 HFE
HMGCR HNF1A HTR2A IL6 INPP4B INSIG2 IRS1 KCTD15 KLF7 LDLR LEP LEPR LIPC LIPE LIPG MAOA MC4R MCHR1 MEP1A MTCH2 MTHFR MTNR1B MYLIP NEGR1 NMB
NMU NOS1AP NPAS2 NPC1 NPY NPY2R NR1H3 NR1H4 NR3C1 NR5A2 PCSK1 PCSK9 PDC PER2 PER3 PFKP PKLR PLIN1 PNPLA3 PPARD PPARG PPARGC1A PRKAB1 PSRC1 RBP4
RETN RIC3 RNLS SCARB1 SEC16B SELP SH2B1 SIRT1 SLC2A2 SLC6A3 SLC6A4 SLC8A1 STK39 STX1A TAS1R2 TCF7L2 TFAP2B TLR4 TMEM18 TNF TP53 TRIB1 UCP1 UCP2 UCP3
VEGFA WDTC1
